Friedreich ataxia
Mus musculus, Alliance of Genome Resources disease annotations

An autosomal recessive disease, usually of childhood onset, characterized pathologically by degeneration of the spinocerebellar tracts, posterior columns, and to a lesser extent the corticospinal tracts. Clinical manifestations include GAIT ATAXIA, pes cavus, speech impairment, lateral curvature of spine, rhythmic head tremor, kyphoscoliosis, congestive heart failure (secondary to a cardiomyopathy), and lower extremity weakness. Most forms of this condition are associated with a mutation in a gene on chromosome 9, at band q13, which codes for the mitochondrial protein frataxin. (From Adams et al., Principles of Neurology, 6th ed, p1081; N Engl J Med 1996 Oct 17;335(16):1169-75) The severity of Friedreich ataxia associated with expansion of GAA repeats in the first intron of the frataxin gene correlates with the number of trinucleotide repeats. (From Durr et al, N Engl J Med 1996 Oct 17;335(16):1169-75)

Identifier: DOID:12705
Synonyms: Friedreich's Ataxia; Friedreich's Disease; Friedreich's Familial Ataxia; Friedreich's Hereditary Ataxia; Friedreich's hereditary ataxias; Friedreich's hereditary spinal ataxia
Parent terms: is a autosomal recessive cerebellar ataxia; is a mitochondrial metabolism disease; is a primary cerebellar degeneration
Child terms with annotated genes: Friedreich ataxia 1 (1)
Evidence codes: IEA electronic annotation; TAS traceable author statement

Associated genes (4):
- Agtr1a (angiotensin II receptor, type 1a): implicated via orthology, IEA based on AGTR1 (Hsa)
- Agtr1b (angiotensin II receptor, type 1b): implicated via orthology, IEA based on AGTR1 (Hsa)
- Fxn (frataxin): implicated, TAS PMID:11175786; TAS (Gt(ROSA)26Sor<tm1(H1/tetO-RNAi:Fxn)Dhg>) PMID:29257745; TAS (Fxn<em8Lutzy>) PMID:32586831 | implicated via orthology, IEA based on FXN (Hsa), YFH1 (Sce), fh (Dme), frh-1 (Cel); IEA based on FXN (Hsa)
- mt-Nd1 (NADH dehydrogenase 1, mitochondrial): implicated via orthology, IEA based on MT-ND1 (Hsa)
